Organism: Homo sapiens
Source: Harmonizome dataset HMDB Metabolites of Enzymes
Set type: metabolite
Association: protein-metabolite associations by manual literature curation
Measurement: association by literature curation

Genes (80):
PLCE1, PLCH1, PIK3C3, PIGY, PIGF, PIGQ, ATP8B1, PIK3CG, ATP11C, PLCD4, PTDSS1, PLSCR3, PITPNM2, PIGH, ATP10A, PLSCR1, PLCXD2, PLCXD3, PLCH2, PLSCR2, PITPNM3, PLCB1, PIK3CD, ATP11A, ATP8A2,
PTDSS2, PISD, PIGX, PIP4P2, PLCG2, PITPNM1, PLCB4, PIGZ, TPTE2, ATP9A, PITPNC1, PLSCR4, PIGW, PLCXD1, ACAP1, ATP8B3, PLCZ1, INPPL1, ATP11B, PTEN, PREX1, CAVIN2, INPP5D, PIP4P1, PITPNB,
PIGB, PITPNA, PLCG1, PIGL, ATP8B2, PLA1A, ATP8A1, PLTP, ATP10D, PLCD1, PIGS, PIGG, PIGT, PIGN, PIK3CB, PLCD3, PIGU, PLEKHA8, PIGA, ATP8B4, PLCB3, PIGM, ASAP1, PLCB2, PIGV,
PIGO, PLSCR5, PIK3CA, PIGC, ATP10B

Gene list: PIP(20:4(8Z,11Z,14Z,17Z)/18:1(9Z))
Link: http://www.hmdb.ca/metabolites/HMDB10022
